# BIOCARTA_CREB_PATHWAY

Organism: Homo sapiens
Source: MSigDB C2, Enrichment Map gene sets

Genes (18):
PRKACG, MAPK3, CREB1, SOS1, MAPK14, PRKCB, HRAS, RAC1, RPS6KA1, ADCY1, PIK3CA, RPS6KA5, PIK3R1, GRB2, MAPK1, PRKAR1A, PRKCA, PRKAR1B
